Organism: Homo sapiens
Source: Harmonizome dataset HMDB Metabolites of Enzymes
Set type: metabolite
Association: protein-metabolite associations by manual literature curation
Measurement: association by literature curation

Genes (34):
- APOA1 (apolipoprotein A1)
- APOA4 (apolipoprotein A4)
- APOA5 (apolipoprotein A5)
- APOB (apolipoprotein B)
- APOC3 (apolipoprotein C3)
- APOE (apolipoprotein E)
- CD36 (CD36 molecule (CD36 blood group))
- CEL (carboxyl ester lipase)
- CES1 (carboxylesterase 1)
- CETP (cholesteryl ester transfer protein)
- CPT1A (carnitine palmitoyltransferase 1A)
- CPT1B (carnitine palmitoyltransferase 1B)
- CPT2 (carnitine palmitoyltransferase 2)
- DGAT1 (diacylglycerol O-acyltransferase 1)
- DGAT2 (diacylglycerol O-acyltransferase 2)
- LIPA (lipase A, lysosomal acid type)
- LIPC (lipase C, hepatic type)
- LIPE (lipase E, hormone sensitive type)
- LIPF (lipase F, gastric type)
- LIPG (lipase G, endothelial type)
- LPL (lipoprotein lipase)
- MGLL (monoglyceride lipase)
- MOGAT1 (monoacylglycerol O-acyltransferase 1)
- MOGAT2 (monoacylglycerol O-acyltransferase 2)
- MOGAT3 (monoacylglycerol O-acyltransferase 3)
- MTTP (microsomal triglyceride transfer protein)
- P4HB (prolyl 4-hydroxylase subunit beta)
- PLB1 (phospholipase B1)
- PNLIP (pancreatic lipase)
- PNLIPRP1 (pancreatic lipase related protein 1)
- PNLIPRP2 (pancreatic lipase related protein 2 (gene/pseudogene))
- PNPLA3 (patatin like domain 3, 1-acylglycerol-3-phosphate O-acyltransferase)
- PNPLA4 (patatin like domain 4, phospholipase and triacylglycerol lipase)
- SLC27A1 (solute carrier family 27 member 1)

Set: TG(20:2n6/20:3n6/22:2(13Z,16Z))
Link: http://www.hmdb.ca/metabolites/HMDB53501
